Schopf-Schulz-Passarge syndrome ORPHA:50944
Homo sapiens, Enrichr library Orphanet Augmented 2021

Set type: genes associated with a disease
Resource: http://www.orphadata.org/

Genes (101):
AC096579, ADAM8, ANO9, ARHGAP27, BICDL1, BIK, BIRC3, BLNK, BTLA, CARD11, CASP1P2, CCDC88B, CCR6, CCR7, CD27, CD5, CD6, CD79A, CLEC17A, CXCR3, CXCR5, DAPP1, DEF6, DENND1C, DENND2D,
DGKA, DUSP2, EDAR, FCMR, FGD3, GCSAM, GPR15, HCG4P11, HSH2D, IFNLR1, IGHD, IGHM, IGLL5, IKZF3, IL24, IL2RB, IL2RG, IRF4, IRF5, ISG20, ITGB7, KLHDC7B, KRT5, LAMP3, LAX1,
LCK, LPAR5, LTA, LTB, LY75, MAP3K14, MAP4K1, MAPK13, MPZL3, MS4A1, NOD2, OAS1, P2RY10, PDCD1, PLCH2, PNOC, POU2AF1, PSD4, PSMB9, PTK2B, PTPN6, PTPRCAP, RASSF5, RASSF6, RELB,
S1PR4, SDR42E1, SEPTIN1, SGPP2, SH2D3A, SIT1, SKAP1, SLAMF1, SLAMF7, SP140, SYTL1, TAP1, TIGIT, TMC6, TMC8, TNF, TNFRSF17, TNFRSF18, TRAC, TRADD, TRAF3IP3, TSTD1, TTC22, TUBA4A, WNT10A,
ZBED2
